# Brain - Spinal Cord (Cervical C-1) Female 40-49

Organism: Homo sapiens
Source: Enrichr library GTEx Tissues V8 2023
Set type: genes expressed above or below average in a tissue or tissue sample
Resource: https://gtexportal.org/home/

Up-regulated or higher (100):
- CHRM5 (cholinergic receptor muscarinic 5)
- PEA15 (proliferation and apoptosis adaptor protein 15)
- GJC2 (gap junction protein gamma 2)
- SEMA4D (semaphorin 4D)
- GPR37 (G protein-coupled receptor 37)
- HOXD1 (homeobox D1)
- SLAIN1 (SLAIN family member 1)
- ENPP6 (ectonucleotide pyrophosphatase/phosphodiesterase 6)
- PAQR8 (progestin and adipoQ receptor family member 8)
- MAP7 (microtubule associated protein 7)
- PAQR6 (progestin and adipoQ receptor family member 6)
- MAP6D1 (MAP6 domain containing 1)
- MTMR10 (myotubularin related protein 10)
- SAP18 (Sin3A associated protein 18)
- TMEM278 (transmembrane protein 278)
- PCSK6 (proprotein convertase subtilisin/kexin type 6)
- LLGL1 (LLGL scribble cell polarity complex component 1)
- MBP (myelin basic protein)
- PLEKHB1 (pleckstrin homology domain containing B1)
- PACS2 (phosphofurin acidic cluster sorting protein 2)
- GFAP (glial fibrillary acidic protein)
- TMEM151A (transmembrane protein 151A)
- TBC1D12 (TBC1 domain family member 12)
- ST18 (ST18 C2H2C-type zinc finger transcription factor)
- MOG (myelin oligodendrocyte glycoprotein)
- HOXB8 (homeobox B8)
- UGT8 (UDP glycosyltransferase 8)
- CMTM5 (CKLF like MARVEL transmembrane domain containing 5)
- GAL3ST1 (galactose-3-O-sulfotransferase 1)
- RASSF2 (Ras association domain family member 2)
- SLC44A1 (solute carrier family 44 member 1)
- RBM11 (RNA binding motif protein 11)
- MTURN (maturin, neural progenitor differentiation regulator homolog)
- CLDN11 (claudin 11)
- GPR62 (G protein-coupled receptor 62)
- TUBA1A (tubulin alpha 1a)
- TRAK2 (trafficking kinesin protein 2)
- CNTNAP4 (contactin associated protein family member 4)
- ABCA2 (ATP binding cassette subfamily A member 2)
- AGPAT4 (1-acylglycerol-3-phosphate O-acyltransferase 4)
- OR9A2 (olfactory receptor family 9 subfamily A member 2)
- HMSD (histocompatibility minor serpin domain containing)
- KLK6 (kallikrein related peptidase 6)
- CTNNA3 (catenin alpha 3)
- CA14 (carbonic anhydrase 14)
- RAPGEF5 (Rap guanine nucleotide exchange factor 5)
- CHADL (chondroadherin like)
- DTNB (dystrobrevin beta)
- GMFB (glia maturation factor beta)
- STMN4 (stathmin 4)
- LRRC63 (leucine rich repeat containing 63)
- MYRF (myelin regulatory factor)
- DPYSL5 (dihydropyrimidinase like 5)
- NIPA1 (NIPA magnesium transporter 1)
- BACE1 (beta-secretase 1)
- MARCKSL1 (MARCKS like 1)
- FEZ1 (fasciculation and elongation protein zeta 1)
- FNTB (farnesyltransferase, CAAX box, subunit beta)
- CNDP1 (carnosine dipeptidase 1)
- MAP4 (microtubule associated protein 4)
- DTX4 (deltex E3 ubiquitin ligase 4)
- TRIM41 (tripartite motif containing 41)
- CDK18 (cyclin dependent kinase 18)
- NKAIN2 (sodium/potassium transporting ATPase interacting 2)
- ZFP57 (ZFP57 zinc finger protein)
- BCAS1 (brain enriched myelin associated protein 1)
- HAPLN2 (hyaluronan and proteoglycan link protein 2)
- FA2H (fatty acid 2-hydroxylase)
- SIRT2 (sirtuin 2)
- CARNS1 (carnosine synthase 1)
- ERMN (ermin)
- APLP1 (amyloid beta precursor like protein 1)
- PAQR4 (progestin and adipoQ receptor family member 4)
- PKP4 (plakophilin 4)
- TP53INP2 (tumor protein p53 inducible nuclear protein 2)
- SYNJ2 (synaptojanin 2)
- PRRG1 (proline rich and Gla domain 1)
- FMNL2 (formin like 2)
- NKX6-2 (NK6 homeobox 2)
- DBNDD2 (dysbindin domain containing 2)
- NKX2-2 (NK2 homeobox 2)
- CLDND1 (claudin domain containing 1)
- CNP (2',3'-cyclic nucleotide 3' phosphodiesterase)
- MAG (myelin associated glycoprotein)
- PLP1 (proteolipid protein 1)
- SLC5A11 (solute carrier family 5 member 11)
- MVB12B (multivesicular body subunit 12B)
- TMEM144 (transmembrane protein 144)
- ZNF488 (zinc finger protein 488)
- PEX5L (peroxisomal biogenesis factor 5 like)
- DYNC1LI2 (dynein cytoplasmic 1 light intermediate chain 2)
- ANLN (anillin, actin binding protein)
- ARRDC4 (arrestin domain containing 4)
- S100B (S100 calcium binding protein B)
- C10orf90 (chromosome 10 open reading frame 90)
- MOBP (myelin associated oligodendrocyte basic protein)
- FGFR2 (fibroblast growth factor receptor 2)
- ANKRD40 (ankyrin repeat domain 40)
- CNTN2 (contactin 2)
- LHPP (phospholysine phosphohistidine inorganic pyrophosphate phosphatase)
